advanced sleep phase syndrome 4
Drosophila melanogaster, Alliance of Genome Resources disease annotations

An advanced sleep phase syndrome that has material basis in heterozygous mutation in the TIMELESS gene on chromosome 12q13.

Identifier: DOID:0061006
Synonyms: Advanced Sleep Phase Syndrome 4, Familial; FASPS4
Parent terms: is a advanced sleep phase syndrome
Evidence codes: IEA electronic annotation

Associated genes (1):
- timeout (timeout): implicated via orthology, IEA based on TIMELESS (Hsa)
